Set: CD4+ Central Memory T CL0000897
Species: Homo sapiens
Database: Enrichr library Azimuth Cell Types 2021
Set type: marker genes of a cell type
Resource: https://azimuth.hubmapconsortium.org/

Genes (10):
CD4, TMSB10, IL7R, MAL, LDHB, ITGB1, IL32, LTB, TRAC, AQP3
